# pyruvate decarboxylation to acetyl-CoA

Organism: Xenopus tropicalis
Source: Gene Ontology annotations
Aspect: biological process
Evidence codes: IBA biological aspect of ancestor; IEA electronic annotation

The chemical reactions and pathways resulting in the formation of acetyl-CoA from pyruvate.  In most organisms, this pathway links glycolysis to the TCA cycle, by a series of three reactions carried out by a multisubunit complex called the 'pyruvate dehydrogenase complex', even though pyruvate dehydrogenase activity describes only one of those reactions. The combination of the three reactions can be summarized as: pyruvate + coenzyme A + NAD+ -> acetyl-CoA + CO2 + NADH.

Genes annotated directly (4):
- pdhx (pyruvate dehydrogenase complex component X): acts upstream of or within, IEA
- pdha1 (pyruvate dehydrogenase E1 alpha 1 subunit): acts upstream of or within, IEA | involved in, IBA
- pdhb (pyruvate dehydrogenase E1 beta subunit): acts upstream of or within, IEA | involved in, IBA
- dlat (dihydrolipoamide S-acetyltransferase): acts upstream of or within, IEA | involved in, IBA

Identifier: GO:0006086
Synonyms: acetyl-CoA anabolism from pyruvate; acetyl-CoA biosynthetic process from pyruvate; acetyl-CoA formation from pyruvate; acetyl-CoA synthesis from pyruvate; oxidative decarboxylation of pyruvate; pyruvate dehydrogenase pathway
Parent terms: is a acetyl-CoA biosynthetic process; is a pyruvate metabolic process; part of aerobic respiration
